# proventriculus intermediate layer primordium

Organism: Drosophila melanogaster
Source: FlyBase phenotype annotations (phenotypic class, or the anatomical structure affected)

A(n) primordium that develops into some embryonic proventriculus intermediate layer. It develops from some proventriculus inclusive primordium.

Genes whose perturbation gives this phenotype (6):
- Delta (delta): Delta<9P> PMID:14998929
- shot (short stop): shot<unspecified> PMID:14998929
- Su(H) (Suppressor of Hairless): Su(H)<2> PMID:14998929
- N (Notch): N<55e11> PMID:14998929
- fng (fringe): fng<13> PMID:14998929
- Cdc42 (Cell division cycle 42): Cdc42<3> PMID:14998929

Identifier: FBbt:00018009
Parent terms: is a developing embryonic structure; is a primordium; is a anterior ectoderm derivative; part of stomodeum; part of late stomodeal invagination; part of proventriculus primordium
